Gene list: GOBP_HOST_MEDIATED_SUPPRESSION_OF_VIRAL_GENOME_REPLICATION
Species: Mus musculus
Database: MSigDB 2026.2.Mm, GO biological process
Description: host-mediated suppression of viral genome replication
Exact source: GO:0044828

Members (12):
Prkn, Ltf, Eif2ak4, Vapb, Znrd2, Vapa, Ccl8, Ppp1r15a, Smc5, Smc6, Zc3h12a, Ccnk
